PLACK syndrome
Homo sapiens, Rat Genome Database disease ontology annotations

An skin disease characterized by peeling skin in association with leukonychia, acral punctate keratoses, cheilitis, and knuckle pads that has material basis in homozygous mutation in the CAST gene on chromosome 5q15.

Identifier: DOID:0070526
Synonyms: CAST-RELATED CONDITION; PEELING SKIN-LEUKONUCHIA-ACRAL PUNCTATE KERATOSES-CHEILITIS-KNUCKLE PADS SYNDROME; peeling skin with leukonychia, acral punctate keratoses, cheilitis, and knuckle pads; PLACK
Parent terms: is a peeling skin syndrome; is a keratosis; is a cheilitis; is a Leukonychia Totalis
Evidence codes: IAGP association of genotype and phenotype

Genes annotated directly (1):
- CAST (calpastatin): IAGP from ClinVar; IAGP from OMIM; IAGP from ClinVar PMID:25741868; 1 more
